# positive regulation of cell migration involved in sprouting angiogenesis (GO:0090050)

Organism: Rattus norvegicus
Source: miEAA, GO Annotations indirect mature

microRNAs (9):
rno-let-7a-5p, rno-let-7d-5p, rno-let-7e-5p, rno-miR-150-5p, rno-miR-203a-3p, rno-miR-29a-3p, rno-miR-29b-1-5p, rno-miR-29b-3p, rno-miR-494-3p
